Gene set: cholesterol metabolic process
Species: Homo sapiens
Database: Harmonizome dataset GO Biological Process Annotations 2023
Description: The chemical reactions and pathways involving cholesterol, cholest-5-en-3 beta-ol, the principal sterol of vertebrates and the precursor of many steroids, including bile acids and steroid hormones. It is a component of the plasma membrane lipid bilayer and of plasma lipoproteins and can be found in all animal tissues. (Gene Ontology, GO_0008203)
Link: http://amigo.geneontology.org/amigo/term/GO_0008203
Set type: biological process
Association: gene-biological process associations from curated gene annotations
Measurement: association by literature curation

Genes (68):
PPARD, FDFT1, CH25H, APOE, APOL2, CYP11B1, NR0B2, SULT2B1, STARD3, NPC1L1, APOA1, HMGCS1, CYP27A1, SNX17, CYP11B2, CYP46A1, CYP51A1, ARV1, ACAA2, AKR1D1, NSDHL, LCAT, APOA4, MVK, SH2D2A,
PIP4P1, SULT2A1, APOB, INSIG2, CES1, CLN8, ACLY, DHCR24, MVD, ABCG1, GLB1, HSD17B7, ANGPTL3, MSMO1, INSIG1, GBA2, CETP, SQLE, PMVK, LDLRAP1, SOAT1, GBA1, OSBPL5, ABCA5, ABCA1,
CYP7A1, TSKU, SOAT2, G6PD, PLPP6, DHCR7, APOF, CYP11A1, OSBPL1A, LSS, HMGCR, LBR, IL4, TM7SF2, CLN6, SCARF1, FDX1, APOA2
